Gene list: iPS DF19.11
Species: Homo sapiens
Database: Enrichr library Tissue Protein Expression from ProteomicsDB
Set type: proteins with high abundance in a cell line or tissue by mass spectrometry
Resource: https://www.proteomicsdb.org/

Genes (301):
LHFPL3, RNF24, MSLNL, FFAR2, PDIK1L, IGDCC3, TLE2, CD1B, RALYL, ARMC2, SRARP, CENPP, STX1B, ANKMY1, ZNF73P, TTC22, GMCL1, LINC00299, HIPK3, SAMD11, BMP5, ZFP92, TRIL, GUSBP1, RBM46,
CDK20, KCNQ3, NAA11, TMEM14A, ASIC1, C1QL1, NR1H2, ALPG, CFAP77, DCLRE1B, SANBR, TTLL8, KLHL17, CCNO, TYW1B, ZNF114, TMEM18, CCKAR, OR10J6P, PCDHGB3, S100A5, CAPRIN2, PELI1, PDE1A, TRPM6,
BMP2, TMEM273, VSX1, PPP1R27, TMEM108, TFPI2, IL2RB, ZNF44, ZSCAN20, PTH2R, STYXL1, TMEM202, YY2, ZKSCAN4, ZNF383, PDGFC, HOXC4, INSL5, PROKR2, BOLL, F2RL3, SP5, HOXC5, CLCN4, ATXN7L2,
ZNF311, FNDC7, TSPYL2, RNPEPL1, TNFRSF11A, BTBD1, NT5M, USP41P, TRIM8, SERF1A, DKK4, CSF2RB, ID3, JPH4, ZNF684, TTLL13, DDIT4, ZNF501, KLB, ZNF471, MIER2, ZSCAN30, DRC11, CDKL2, NDST3,
CACNA1I, CXCL1, IL3, NR1I2, IL36R, THAP1, SLC4A10, C2CD4B, CASP12, LCORL, SLC12A8, CITED4, ZNF396, SHLD1, USHBP1, ZFYVE28, SYT13, NACC2, SPDYA, TUB, ASIC2, FAM167A, GDF5-AS1, ZFP2, PCDHA5,
PAX7, ZP3, OR52I1, SGK2, ZNF575, RASL11A, KRT83, TRIM66, ZNF776, GUCA1B, TMPRSS13, SAXO2, SLC6A9, ADCYAP1, MMP20, KCNT2, PRAME, KCNA7, CEBPA, BMP15, SLC38A12, SLC18A1, TCEAL7, PLEKHG7, GTF2IRD1,
GLP2R, KLF6, HYAL4, FBXO32, XRRA1, LTB4R, SNCB, BHLHE40, RALGDS, ASAH2, LINC01548, SP6, DOK6, STOML1, MMP24, TMEM62, JPH3, TYRP1, TMEM127, LRRC2, PCDH20, LRATD1, ACTL6B, ZNF700, JDP2,
ZDHHC4, SGPP2, PPARG, CTC1, GBA1, MCCD1, RBM11, C2orf68, ACTL8, FMN2, FRMD6-AS1, WDR53, TMEM106C, ZNF136, TM2D1, TEX26, CRLF2, TIGD4, OFCC1, KREMEN2, SPATA8, PCDH10, BATF3, TUBE1, IL20RA,
RWDD3, OSTM1, BACH2, MALAT1, MYNN, KRTAP4-3, ZNF232, LGI4, NLRP5, PCDHA8, ZNF726P1, ETV4, KLF11, KRT39, FAU, ST13P5, SLC49A3, SLC46A3, TBX21, GATA4, ODAD3, IFI27L2, GJD4, ZFP82, AXIN2,
CTAGE1, SLC25A45, SLC22A14, ZNF846, ACSM4, SOCS6, SLC28A2, CALR3, TUBD1, SLC52A1, CST8, LY96, PATL2, OSGIN1, ZXDC, SPOP, LRRC73, ZNF581, PTCD2, SNCAIP, ZNF12, ASTL, CLCN1, PAQR4, SETD9,
NKX3-1, TMEM169, SERTAD4, TFCP2L1, IGFBPL1, ANKRD16, GIPR, HS3ST6, ZBTB49, ZNF189, FANCA, NLRP3, RBM24, AZIN1, ISM1, ZNF211, ONECUT3, OR4K17, NFE2L1, LRRC61, ZBTB43, HTR1B, SSTR2, PLCH2, NIPA1,
ABHD12B, CBFA2T3, RHEX, OR10D3, TMEM183BP, PLA2G2E, RNF166, FIBCD1, CYP4Z1, USP27X, RGS21, NECAB1, BMERB1, ZFP42, MARCHF2, GPRASP1, SIGLEC9, C1QTNF12, PGBD2, DUSP10, GPR37L1, PRSS50, BARHL2, RHOU, KLK9,
NMBR
